Set: endothelium
Species: Homo sapiens
Database: Harmonizome dataset TISSUES Curated Tissue Protein Expression Evidence Scores
Description: An epithelium of mesodermal origin composed of a single layer of thin flattened cells that lines internal body cavities. (BRENDA Tissue and Enzyme Source Ontology, BTO_0000393)
Set type: tissue
Association: protein-tissue associations by integrating evidence from manual literature curation
Measurement: association by literature curation

Genes (146):
ABI1, ACE, ADAMTS1, ADD2, AEBP1, AKAP12, ANGPT2, ANGPTL4, ANTXR2, ANXA2, APBB2, APOL2, APOL3, ARL1, ARL4A, ARNT, ATG9A, ATP7A, ATRIP, BMAL2, CCL23, CCN2, CD109, CDC5L, CDCA8,
CDH5, CFLAR, CHST1, CHST2, CLCN2, CLCN3, CLCN5, CLCN6, COX7A2, CSGALNACT2, CXCR3, DGKE, DGKZ, DNAJB6, DNAJC13, DOCK5, ECE1, EIF3M, EMCN, ERN1, ESM1, FADD, FBN2, FBXO9, FGD6,
FIBP, FKBP5, FLNB, FN1, FOCAD, FOSL1, FOSL2, GATA2, GNPDA2, GNS, GP1BA, HERC6, HERPUD1, HHIP, ICAM2, IDS, IFITM3, IL33, IRAK2, ITGA10, ITGA2, ITGAV, JAG1, JAM2, KCNIP2,
KIF20A, LAMC1, LIPG, MCAM, MED6, MMRN1, MYLK, NDOR1, NDRG1, NDST1, NOD1, NOTCH1, OTOG, OTOGL, P4HA3, PDE4D, PDSS1, PHLDB2, PLOD2, PLTP, PLXDC1, POGLUT2, POLI, PPP3CC, PROCR,
PTGS2, PTPRG, PTX3, RANBP1, RASD2, RIPK1, RIPK2, RIPK3, RORA, RPA1, RPL5, S1PR1, SAMD9, SCARF1, SCD5, SCFD2, SECISBP2L, SELE, SKIL, SLC13A4, SMAD7, SNN, STYX, TACC2, TBXA2R,
TCERG1, TGM2, THBS1, TMEM204, TNFAIP1, TNFAIP2, TNFRSF25, TRPV4, TSC2, TXNDC17, UBAC1, VCAM1, VCL, VWF, WDR26, WWC2, ZNF211, ZNF419, ZNF580, ZNF71, ZRANB1
